Organism: Homo sapiens
Source: miEAA, GO Annotations indirect mature

microRNAs (10):
- hsa-miR-329-3p
- hsa-miR-362-3p
- hsa-miR-377-3p
- hsa-miR-3941
- hsa-miR-4789-3p
- hsa-miR-499a-3p
- hsa-miR-499b-3p
- hsa-miR-603
- hsa-miR-8485
- hsa-miR-96-3p

microRNA set: receptor serine/threonine kinase binding (GO:0033612)
